# glutathione transferase activity

Organism: Xenopus laevis
Source: Gene Ontology annotations
Aspect: molecular function
Evidence codes: IDA direct assay; IEA electronic annotation

Catalysis of the reaction: RX + glutathione = an S-substituted glutathione + a halide anion + H+.

Genes annotated directly (1):
- gstp1.L (glutathione S-transferase pi 1 L homeolog): enables, IDA PMID:12710888; IEA

Genes annotated directly: enables, IEA (18):
gsta1.L, gsta1.S, gsta4.S, gstk1.L, gstk1.S, gstm1.S, gsto1.S, gsto2.L, gstt1.L, gstt1l.2.L, gstz1.L, hpgds.L, hpgds.S, lancl1.L, ltc4s.2.L, mgst1.L, ptges.L, ptges.S

Identifier: GO:0004364
Synonyms: glutathione conjugation reaction
Parent terms: is a transferase activity, transferring alkyl or aryl (other than methyl) groups
